GO term: cell volume homeostasis
Species: Xenopus tropicalis
Database: Gene Ontology annotations
Description: Any process involved in maintaining the steady state of a cell's volume. The cell's volume refers to the three-dimensional space occupied by a cell.
Identifier: GO:0006884
Synonyms: regulation of cell volume
Parent terms: is a regulation of cell size; is a cellular homeostasis
Child terms with annotated genes: intracellular water homeostasis (5)
Aspect: biological process
Evidence codes: IEA electronic annotation; ISS sequence or structural similarity

Genes annotated directly (3):
- clns1a (chloride channel, nucleotide-sensitive, 1A): acts upstream of or within, IEA
- lrrc8e (leucine rich repeat containing 8 VRAC subunit E): acts upstream of or within, ISS
- wnk3 (WNK lysine deficient protein kinase 3): acts upstream of or within, IEA

Further genes annotated to more specific terms (5):
- aqp11 (aquaporin 11)
- aqp12a (aquaporin 12A)
- aqp4 (aquaporin 4)
- LOC100487834 (aquaporin-4)
- XB5993457 (provisional ortholog of aquaporin 4)
